# lip disease

Organism: Xenopus tropicalis
Source: Alliance of Genome Resources disease annotations
Evidence codes: IEA electronic annotation

A mouth disease located in the lip.

Associated genes (2):
- tp53 (tumor protein p53): marker via orthology, IEA based on TP53 (Hsa)
- cdkn1a (cyclin-dependent kinase inhibitor 1A): marker via orthology, IEA based on CDKN1A (Hsa)

Further genes annotated to more specific terms (113):
mhc1-uba13.3, cdh1, mid1, tfap2a, mhc1-uba15, fgfr1, myh9, phyh, mhc1-uba7.2, nfkbiz, trim9, loxhd1, cat.3, mhc1-uba7.4, tbx22, mhc1-uba14, cat, lrrc32, LOC101731214, azgp1 (provisional), grhl3, mhc1-uba16.4, golgb1, cyb5a, mhc1-uda,
LOC101733056, fgf1, nedd4l, b3glct, mhc1-uba4, msx1, slc19a1, mhc1-uba13, mhc1-uba13.5, mhc1-uba7.6, six2, hoxa2, satb2, nog, sumo1, tp63, mapre2, mr1l, mhc1-uba7.3, specc1l, meis2, mhc1-uaa, ctnnd1, cat.2, cdc42,
amotl1, sdc2, col2a1, alx1, stac3, mhc1-uba13.2, gstt1, mhc1-uba16.2, crispld2, yap1, tgfbr2, nectin1, mthfd1, LOC101734387, capzb, irf6, piezo2, mhc1-uba6, mhc1-uba16, mhc2-dab, mhc1-uba7.5, irf6.2, mthfr, kif7, axin2,
tox3, bmp4, tnf, arhgap29, prmt1, mhc1-uba13.4, mhc1-uca, ripk4, foxe1, kdm1a, hspd1, foxe3, mhc1-uba5, mhc1-uba16.3, acss2, gdf6, mhc1-uba2, acvr1, LOC100490728, trim67, chuk, cast, mhc1-uba1.2, ror2, il10,
mhc1-uba12, clu, LOC101733199, tubb, colec11, pomt1, col21a1, flnb, mhc1-uba2.2, ufd1, tgfb1, cdh3, gstm1

Identifier: DOID:9297
Synonyms: disease of lips; lip diseases
Parent terms: is a mouth disease
Child terms with annotated genes: orofacial cleft (71); cheilitis (32); Lip Neoplasms (1); cleft lip (29); stomatitis (43)
